Organism: Caenorhabditis elegans
Source: Gene Ontology annotations
Aspect: cellular component
Evidence codes: IBA biological aspect of ancestor; IEA electronic annotation; ISS sequence or structural similarity

Genes annotated directly (1):
- pas-7 (Proteasome subunit alpha type-3): part of, IEA; ISS

Genes annotated directly: part of, IEA; ISS; IBA (6):
- pas-3 (Proteasome subunit alpha type-4)
- pas-4 (Proteasome subunit alpha type-7)
- pas-5 (Proteasome subunit alpha type-5)
- pas-6 (Proteasome subunit alpha type-1)
- pas-1 (Proteasome subunit alpha type-6)
- pas-2 (Proteasome subunit alpha type-2)

GO term: proteasome core complex, alpha-subunit complex
The proteasome core subcomplex that constitutes the two outer rings of the proteasome core complex. An example of this component is found in Mus musculus.
Identifier: GO:0019773
Parent terms: is a intracellular protein-containing complex; part of proteasome core complex
